SG_sgrT iModulon
Escherichia coli K-12 MG1655, iModulonDB, dataset precise815

Category: Unknown
Method: independent component analysis of an RNA expression compendium
Expression variance explained: 0.07%

Member genes:
- sgrT (b4662): putative inhibitor of the PtsG glucose transporter [Energy production and conversion]
- uhpT (b3666): hexose-6-phosphate:phosphate antiporter [Inorganic ion transport and metabolism]
